# Myo-epithelial cell, Muscle, Breast Cancer

Organism: Homo sapiens
Source: CellMarker 2.0
Tissue: Muscle
Condition: Breast Cancer

Marker genes (3):
- KRT14 (keratin 14): review (PMID 34965952)
- KRT17 (keratin 17): review (PMID 34965952)
- KRT5 (keratin 5): review (PMID 34965952)

Papers: Differential Survival and Therapy Benefit of Patients with Breast Cancer Are Characterized by Distinct Epithelial and Immune Cell Microenvironments. Clinical cancer research : an official journal of the American Association for 2021 (PMID 34965952)
